# TG(18:4(6Z,9Z,12Z,15Z)/20:4(5Z,8Z,11Z,14Z)/20:5(5Z,8Z,11Z,14Z,17Z))

Organism: Homo sapiens
Source: Harmonizome dataset HMDB Metabolites of Enzymes
Set type: metabolite
Association: protein-metabolite associations by manual literature curation
Measurement: association by literature curation

Genes (34):
APOA1, APOA4, APOA5, APOB, APOC3, APOE, CD36, CEL, CES1, CETP, CPT1A, CPT1B, CPT2, DGAT1, DGAT2, LIPA, LIPC, LIPE, LIPF, LIPG, LPL, MGLL, MOGAT1, MOGAT2, MOGAT3,
MTTP, P4HB, PLB1, PNLIP, PNLIPRP1, PNLIPRP2, PNPLA3, PNPLA4, SLC27A1

Link: http://www.hmdb.ca/metabolites/HMDB55473
